Rcn3
Mus musculus, miEAA, NPInter mature

microRNAs (8):
- mmu-miR-1224-5p
- mmu-miR-1899
- mmu-miR-1933-3p
- mmu-miR-299a-3p
- mmu-miR-671-3p
- mmu-miR-686
- mmu-miR-873a-5p
- mmu-miR-93-3p
